Organism: Caenorhabditis elegans
Source: WormBase anatomy annotations

Genes expressed here (36):
- unc-46 (Lysosome-associated membrane glycoprotein 5): WBPaper00050266; WBPaper00060815 | enriched, WBPaper00065841
- ins-4 (putative insulin-like peptide beta-type 1): WBPaper00035424
- glr-6 (Glutamate receptor ionotropic, kainate 2;Ionotropic glutamate receptor C-terminal domain-containing protein): WBPaper00004567 | enriched, WBPaper00061340; WBPaper00065841
- mgl-2 (G-protein coupled receptors family 3 profile domain-containing protein): WBPaper00056619
- glr-1 (Glutamate receptor 1): WBPaper00060815 | enriched, WBPaper00061340; WBPaper00065841
- lim-7 (LIM/homeobox protein lim-7): WBPaper00060123 | enriched, WBPaper00061340; WBPaper00065841
- lin-29 (C2H2-type domain-containing protein;Zinc finger transcription factor lin-29): WBPaper00055982
- gcy-2 (pseudo): WBPaper00027174; WBPaper00060815
- lin-41 (Protein lin-41): WBPaper00061922
- rig-4 (Protein sidekick homolog): uncertain, WBPaper00033047
- nlp-22 (Neuropeptide-Like Protein): WBPaper00044546
- eat-4 (Major facilitator superfamily (MFS) profile domain-containing protein;putative vesicular glutamate transporter eat-4): WBPaper00038117; WBPaper00044482; WBPaper00060815 | enriched, WBPaper00061340; WBPaper00065841
- ins-1 (Insulin-like peptide INSL5): WBPaper00062350 | enriched, WBPaper00065841
- tax-6 (Serine/threonine-protein phosphatase 2B catalytic subunit): WBPaper00005148
- mig-10 (Abnormal cell migration protein 10): WBPaper00041797
- unc-47 (Vesicular GABA transporter): uncertain, WBPaper00050266
- ceh-32 (Homeobox protein ceh-32): WBPaper00060123 | enriched, WBPaper00061340; WBPaper00065841
- unc-5 (Netrin receptor unc-5): WBPaper00003924
- zag-1 (Zinc finger E-box-binding homeobox protein zag-1): WBPaper00055360; WBPaper00060123
- flp-13 (SPSAVPLIRF-amide): WBPaper00060815
- ttx-7 (Inositol monophosphatase ttx-7): WBPaper00028886
- madd-4 (Protein madd-4): WBPaper00040335 | enriched, WBPaper00061340; WBPaper00065841
- acc-2 (Acetylcholine-gated chloride channel subunit acc-2): WBPaper00049020; WBPaper00060815 | enriched, WBPaper00061340; WBPaper00065841
- mgl-3 (G-protein coupled receptors family 3 profile domain-containing protein): WBPaper00060815 | enriched, WBPaper00065841
- dpy-14 (Nematode cuticle collagen N-terminal domain-containing protein): WBPaper00027121
- frpr-4 (G-protein coupled receptors family 1 profile domain-containing protein): WBPaper00048822
- gpa-14 (Guanine nucleotide-binding protein alpha-14 subunit): WBPaper00003465 | enriched, WBPaper00065841
- lgc-50 (Ligand-gated ion channel 50): WBPaper00061787 | enriched, WBPaper00061340
- dop-2 (Dopamine receptor 2): WBPaper00006180; WBPaper00060815 | enriched, WBPaper00061340; WBPaper00065841
- ser-1 (G-protein coupled receptors family 1 profile domain-containing protein): WBPaper00029300; WBPaper00049556 | enriched, WBPaper00065841
- ser-2 (G-protein coupled receptors family 1 profile domain-containing protein;Tyramine receptor Ser-2): WBPaper00006180; WBPaper00024620 | enriched, WBPaper00065841
- ceh-8 (Homeobox domain-containing protein;Homeobox protein ceh-8): WBPaper00060123 | enriched, WBPaper00061340; WBPaper00065841
- magi-1 (Guanylate kinase;Membrane-associated guanylate kinase, WW and PDZ domain-containing protein 2;PDZ domain-containing protein): WBPaper00034656
- glr-3 (Glutamate receptor ionotropic, kainate glr-3): WBPaper00004567 | enriched, WBPaper00061340; WBPaper00065841
- ins-3 (putative insulin-like peptide beta-type 3): WBPaper00035424
- glr-2 (Glutamate receptor 2): WBPaper00004567; WBPaper00024385; WBPaper00060815 | enriched, WBPaper00061340; WBPaper00065841

Genes expressed here: WBPaper00060123 (14):
- ceh-44 (Homeobox protein cut-like ceh-44)
- ceh-39 (Homeobox protein ceh-39)
- ceh-74 (Homeobox domain-containing protein)
- ceh-100 (Homeobox domain-containing protein)
- ceh-48 (One cut domain family member)
- ceh-58 (Homeobox domain-containing protein)
- ceh-21 (Homeobox protein ceh-21)
- ceh-38 (Homeobox protein ceh-38;One cut domain family member)
- ceh-88 (Homeobox domain-containing protein)
- ceh-41 (Homeobox domain-containing protein)
- ceh-30 (Homeobox protein ceh-30)
- ceh-20 (Homeobox protein ceh-20)
- ceh-82 (Homeobox domain-containing protein)
- ceh-89 (Homeodomain-only protein)

Genes expressed here: enriched, WBPaper00061340 (214):
bug-1, Y57G11C.46, nlp-55, F34H10.4, C25B8.8, ugt-50, trpa-2, Y69H2.17, Y17D7C.1, ccdc-149, acr-9, R07B1.6, his-35, F29A7.4, cfz-2, C01C4.3, sto-2, fox-1, F15G9.1, shc-2, gpc-2, ZK652.8, srv-6, col-85, egl-21,
F52B10.3, F10E7.9, his-37, R07B1.13, glb-18, unc-53, pgal-1, bris-1, unc-18, mboa-7, K12H6.4, W05H12.1, T10B5.4, sphr-1, ZK512.11, lgc-47, calf-1, max-1, parg-2, flp-22, R12B2.8, C55C3.8, tbc-18, pod-1, lin-2,
C24A3.2, gar-2, unc-103, unc-41, unc-76, nssp-84, Y54E10BL.3, lgc-56, sad-1, C29H12.6, grl-13, C05E11.3, T04A8.18, hlh-16, K09F5.6, tpan-1, iglr-1, K08E7.6, snt-1, lec-3, ctbp-1, epac-1, K12H6.9, W07G1.1, pghm-1,
C54G4.4, nssp-60, Y17D7C.6, syg-1, Y41E3.7, T02E1.7, tag-180, T22B7.7, C15H9.9, lgc-52, W05E10.2, nlp-57, casy-1, nhr-11, rimb-1, slo-2, nrsn-1, rig-6, F46B6.2, C23H3.9, R10E12.2, nlp-21, K02E10.5, mpz-1, lgc-51,
semo-1, mlt-7, ric-4, lelo-3, glr-5, rgs-6, kdin-1, sbt-1, pbo-4, nrx-1, C17H12.10, ZC443.2, glb-15, cdh-9, F28E10.1, mod-1, tba-1, slc-17.1, cest-26, C54G4.5, gpr-158, C50H11.13, mfsd-6, cah-6, C15C8.5,
F38B6.6, jac-1, C50E3.6, F40F8.1, cank-26, rab-3, F45D3.2, unc-104, stg-2, nssp-33, cla-1, nlp-89, Y73B6BL.270, ncs-2, F46C5.4, C35C5.10, F36H1.3, F31B12.4, R02E12.5, mab-23, cah-4, F22B5.4, unc-17, C09G5.13, T02E1.6,
msi-1, dnj-16, nca-2, unc-1, fmi-1, tbc-7, B0563.7, sng-1, atgp-2, jkk-1, F46C5.7, unc-13, cdka-1, F57B7.2, sol-1, F32D8.15, T04F8.9, odr-2, dma-1, Y57G11C.22, eva-1, stg-1, H01G02.3, ric-19, C13F10.1,
sem-4, rabi-1, lron-5, flp-9, aps-2, F54E4.3, unc-38, Y6B3B.7, hil-7, C56G2.4, acc-1, istr-1, F58D5.3, R07A4.2, F36H1.11, pdfr-1, F53A2.3, cah-2, ceh-12, lgc-53, nssp-24, nlf-1, npr-12, frm-8, F36D4.4,
nlp-64, rilp-1, ccb-1, Y97E10C.1, vhp-1, tmed-13, marc-5, ZK863.8, srlf-7, cdgs-1, his-41, col-175, C17H11.1, ram-5

Genes expressed here: enriched, WBPaper00061340; WBPaper00065841 (74):
- aptf-4 (Transcription factor aptf-4)
- C08D8.7 (DUF3951 domain-containing protein)
- C14A11.5 (Death domain-containing protein)
- C31H5.5 (uncharacterized protein)
- C37C3.11 (DUF2975 domain-containing protein)
- C38C3.6 (Transmembrane gamma-carboxyglutamic acid protein 1;uncharacterized protein)
- C39F7.1 (HET domain-containing protein;uncharacterized protein)
- C50D2.6 (CPG4 domain-containing protein)
- CD4.1 (Transmembrane protein 119)
- col-63 (Nematode cuticle collagen N-terminal domain-containing protein)
- D2085.7 (Integrase)
- dgk-5 (Diacylglycerol kinase;Putative diacylglycerol kinase K06A1.6)
- drn-1 (GTP-binding protein drn-1)
- egl-36 (Potassium voltage-gated channel protein egl-36)
- F21A3.2 (uncharacterized protein)
- F21A3.4 (Trichohyalin-like)
- F26F12.8 (uncharacterized protein)
- F32B4.5 (KCTD8/12/16 H1 domain-containing protein)
- F32D1.3 (TPR_REGION domain-containing protein;dolichyl-phosphate-mannose--protein mannosyltransferase)
- F35H12.6 (Movement protein)
- F49E12.7 (EXPERA domain-containing protein)
- F55D10.4 (G_PROTEIN_RECEP_F1_2 domain-containing protein)
- gar-3 (Muscarinic acetylcholine receptor gar-3)
- glb-16 (GLOBIN domain-containing protein)
- glb-31 (Globin domain-containing protein)
- gst-11 (glutathione transferase)
- H10D18.5 (DUF7153 domain-containing protein)
- H14E04.3 (Bestrophin homolog)
- hot-3 (Homolog of Odr-2 (Two))
- igcm-4 (receptor protein-tyrosine kinase)
- K03A1.4 (EF-hand domain-containing protein)
- K09E2.1 (VWFA domain-containing protein)
- lgc-4 (Ligand-gated ion channel 4)
- lgc-41 (Ligand-Gated ion Channel)
- lgc-49 (Ligand-Gated ion Channel)
- mab-21 (Protein male abnormal 21)
- madd-2 (E3 ubiquitin-protein ligase TRIM9)
- mif-4 (Macrophage migration inhibitory factor)
- myo-6 (Myosin motor domain-containing protein;Myosin_tail_1 domain-containing protein)
- neto-1 (CUB domain-containing protein)
- nlp-1 (Neuropeptide-like protein 1)
- nlp-15 (Neuropeptide-Like Protein)
- nlp-45 (Neuropeptide-Like Protein)
- nlp-50 (Neuropeptide-Like Protein)
- nlp-53 (Neuropeptide-Like Protein)
- nssp-1 (DUF725 domain-containing protein)
- nssp-38 (DUF7773 domain-containing protein)
- nssp-6 (FIP (Fungus-Induced Protein) Related)
- pcdr-1 (Melatonin receptor pdcr-1)
- pdl-1 (Phosphodiesterase delta-like protein)
- pes-4 (K Homology domain-containing protein)
- pitp-1 (DDHD domain-containing protein)
- R07B1.5 (uncharacterized protein)
- R11A5.3 (uncharacterized protein)
- R12G8.1 (Phorbol-ester/DAG-type domain-containing protein)
- rgs-7 (C2 domain-containing protein;RGS domain-containing protein;Regulator of G-protein signaling rgs-7)
- rnp-9 (RRM domain-containing protein)
- sahd-1 (Deoxynucleoside triphosphate triphosphohydrolase sahd-1)
- slo-1 (BK channel;Calcium-activated potassium channel slo-1)
- sol-2 (CUB domain-containing protein)
- syd-1 (Rho GTPase-activating protein syd-1)
- T19D7.5 (uncharacterized protein)
- tbc-16 (Rab-GAP TBC domain-containing protein)
- tre-3 (Trehalase)
- unc-10 (Rab-3-interacting molecule unc-10)
- unc-2 (Voltage-dependent calcium channel type A subunit alpha-1)
- unc-36 (Voltage-dependent calcium channel unc-36)
- vab-2 (Ephrin RBD domain-containing protein)
- W05B10.6 (M247R)
- Y43F4A.4 (2-oxoisovalerate dehydrogenase subunit alpha)
- Y48C3A.5 (Serine-rich adhesin for platelets;uncharacterized protein)
- Y61A9LA.1 (Major facilitator superfamily (MFS) profile domain-containing protein)
- ZK1320.13 (Purkinje cell protein 4-like protein 1)
- ZK1320.5 (uncharacterized protein)

Genes expressed here: enriched, WBPaper00065841 (109):
aat-5, ace-1, amt-3, anoh-1, aptf-3, avr-15, B0348.2, btb-5, C33E10.3, C35D10.12, C35D10.19, C37C3.17, C50C3.12, C50C3.17, C50C3.5, C53A5.9, C54G7.1, cah-3, CD4.10, cdh-1, ckr-2, clh-2, cpd-2, cpna-5, die-1,
dmsr-4, dmsr-7, dyc-1, egl-8, F07A5.4, F13B12.3, F14B4.1, F19B2.12, F20D6.8, F21D12.3, F23A7.1, F27B3.9, F45H10.5, F46F2.4, F46G11.4, F54F11.1, F56A8.9, fat-4, fbxl-5, frpr-15, fut-1, glb-12, glb-25, glb-9, gnrr-2,
gpa-11, H23N18.6, hosl-1, hsp-70, hxk-1, K04C2.3, K07D4.5, K08D9.4, K10D3.6, kcnl-1, lact-4, lev-9, lgc-39, linc-165, lips-3, M05D6.1, M05D6.10, M05D6.8, M7.12, mom-1, nfya-2, nhr-6, nlg-1, nlp-18, nlp-59,
nlp-91, npr-18, npr-3, nssp-10, nssp-15, nssp-82, nssp-87, nssp-88, nuc-1, pat-9, pgp-12, prhg-1, R05G9R.1, R06F6.12, rgs-2, rrc-1, snt-2, srab-14, srsx-22, syd-2, T10B10.4, tbc-8, trp-2, tyra-2, VM106R.1,
Y119D3B.10, Y17D7C.2, Y43F4A.3, Y51A2D.1, Y59C2A.1, Y6D1A.2, Y71H2AL.2, ZK1307.7, ZK54.3

Structure: RIAL
Ring interneuron, many synapses
Identifier: WBbt:0003960
Parent terms: is a lateral ganglion left neuron; is a head neuron; is a RIA
